Disease: pulmonary venoocclusive disease 1
Species: Mus musculus
Database: Alliance of Genome Resources disease annotations
Description: A pulmonary venoocclusive disease that has material basis in heterozygous mutation in the BMPR2 gene on chromosome 2q33.
Identifier: DOID:0081268
Synonyms: pulmonary veno-occlusive disease 1; pulmonary venoocclusive disease 1, autosomal dominant; PVOD1
Parent terms: is a autosomal dominant disease; is a pulmonary venoocclusive disease
Evidence codes: IEA electronic annotation

Associated genes (1):
- Bmpr2 (bone morphogenetic protein receptor type 2): implicated via orthology, IEA based on BMPR2 (Hsa)
